Compound: JJC8-088 (dioxalate)
Species: Homo sapiens
Database: Probes & Drugs

Targets (9):
- DRD2 (dopamine receptor D2): biochemical pActivity 7.11; cellular pActivity 7.11
- DRD3 (dopamine receptor D3): biochemical pActivity 6.19; cellular pActivity 6.19
- DRD4 (dopamine receptor D4): biochemical pActivity 5.76; cellular pActivity 5.76
- NET1 (neuroepithelial cell transforming 1): biochemical pActivity 4.82
- SIGMAR1 (sigma receptor chaperone 1): biochemical pActivity 6.47
- SLC6A2 (solute carrier family 6 member 2): biochemical pActivity 4.82
- SLC6A3 (solute carrier family 6 member 3): biochemical pActivity 8.6; cellular pActivity 8.08
- SLC6A4 (solute carrier family 6 member 4): biochemical pActivity 5.34
- TMEM97 (transmembrane protein 97): biochemical pActivity 6.75
